Relations of Homo sapiens PTGER1 in curated interaction databases, through Pathway Commons

PTGER1 interacts with ADRB2 (BioGRID) [PMID 16670773]; PTGDS (HPRD) [PMID 8253813]; PTGER3 (HPRD) [PMID 11235015]; PTGES (HPRD) [PMID 8253813]; PTGFR (HPRD) [PMID 8253813]; PTGS2 (BioGRID) [PMID 24614038]; RNF123 (BioGRID) [PMID 29676528].